HARMOL
Homo sapiens, Probes & Drugs

Targets (15):
- ACHE (acetylcholinesterase (Yt blood group)): biochemical pActivity 5.1
- ALDH1A1 (aldehyde dehydrogenase 1 family member A1): biochemical pActivity 4.75
- CASP1 (caspase 1): biochemical pActivity 4.6
- CASP7 (caspase 7): biochemical pActivity 4.8
- CYP1A2 (cytochrome P450 family 1 subfamily A member 2): biochemical pActivity 6.4
- CYP2D6 (cytochrome P450 family 2 subfamily D member 6 (gene/pseudogene)): biochemical pActivity 5.0
- CYP3A4 (cytochrome P450 family 3 subfamily A member 4): biochemical pActivity 4.6
- DYRK1A (dual specificity tyrosine phosphorylation regulated kinase 1A): biochemical pActivity 7.16
- GLA (galactosidase alpha): biochemical pActivity 4.55
- HASPIN (histone H3 associated protein kinase): biochemical pActivity 6.11
- HPGD (15-hydroxyprostaglandin dehydrogenase): biochemical pActivity 4.72
- HSD17B10 (hydroxysteroid 17-beta dehydrogenase 10): biochemical pActivity 4.75
- KDM4E (lysine demethylase 4E): biochemical pActivity 4.72
- LMNA (lamin A/C): biochemical pActivity 7.2
- RORC (RAR related orphan receptor C): biochemical pActivity 4.45
